Compound: Z-Phe-Ala-fluoromethyl ketone
Species: Homo sapiens
Database: Probes & Drugs

Targets (6):
- ATG4B (autophagy related 4B cysteine peptidase): biochemical pActivity 4.82; cellular pActivity 5.29
- CAPN1 (calpain 1): biochemical pActivity 6.22
- CAPN2 (calpain 2): biochemical pActivity 6.22
- CAPN9 (calpain 9): biochemical pActivity 4.0
- CASP3 (caspase 3): biochemical pActivity 4.36
- CTSB (cathepsin B): cellular pActivity 6.52
